# L-phenylalanine catabolic process

Organism: Xenopus laevis
Source: Gene Ontology annotations
Aspect: biological process
Evidence codes: IEA electronic annotation

The chemical reactions and pathways resulting in the breakdown of L-phenylalanine.

Genes annotated directly: acts upstream of or within, IEA (6):
- hgd.L (homogentisate 1,2-dioxygenase L homeolog)
- gstz1.L (glutathione S-transferase zeta 1 L homeolog)
- tat.L (tyrosine aminotransferase L homeolog)
- fah.L (fumarylacetoacetate hydrolase (fumarylacetoacetase) L homeolog)
- pah.L (phenylalanine hydroxylase L homeolog)
- pah.S (phenylalanine hydroxylase S homeolog)

Identifier: GO:0006559
Synonyms: L-phenylalanine breakdown; L-phenylalanine catabolism; L-phenylalanine degradation
Parent terms: is a amino acid catabolic process; is a aromatic amino acid catabolic process; is a proteinogenic amino acid catabolic process
